Organism: Homo sapiens
Source: ChEA3 tissue library, urinary
Content: genes co-expressed with the factor in samples of this tissue

Co-expressed genes (300):
SULT1E1, APLNR, TRIB2, FZD1, PTPRO, ALDH1A2, DACH1, DDN, AGTR2, ADAMTS16, NOX3, DOC2B, COL21A1, PODXL, RP11-366M4.14, PCDH18, GPC3, CXCL12, ADAMTS15, CLIC5, ANGPT1, ST6GALNAC3, MOXD1, RNF144A, WT1,
THSD7A, ITM2C, ITGA9, NREP, DACH2, TRIL, PALS1, MAFB, FREM1, NPHS2, EDNRA, MEST, ADGRA2, SPOCK2, TEX26, AFP, MAGED2, ZNF618, NR2F2, PTN, CTDSP2, WARS2P1, ROBO2, NKAIN2, CRB2,
OLFML3, KLHL13, KBTBD11, CLDN19, NRIP2, NES, NPHS1, TIA1, TGFBR3, RIMBP2, RET, MYH10, ADD3, CCDC8, GPX7, PDGFRA, PKDCC, GPRC5B, NDN, SHISA3, OPCML, RCBTB2, SOST, TMX4, KANK4,
ZNF300P1, GUCY1A1, NEBL, ALX1, DACT2, TCF12, HEPH, CCN4, FRAS1, HIF3A, PAPPA2, CDH11, ATP12A, EDN3, CLCN5, COL4A4, ELFN1, TMEM98, LHFPL3, SMO, CD248, FAM171A1, ARNT2, BACE1, GJA3,
PDGFRB, SCUBE3, SEPTIN11, TSPYL4, ERBB4, PARD3B, TNNI1, NCAM1, CLIP3, ARHGEF3, LRRC17, PRDM11, FERMT2, GPC6, EFNB1, RAMP2, NEO1, SETBP1, PLXNA4, NPNT, PTK7, LGR4, SALL1, EMX2, DNMT3A,
TMCC3, FOXC2, DNALI1, ARHGEF17, NID1, EMID1, DOK6, FZD4, IL17RD, CCDC198, NTRK2, SYNPO, FLRT2, PTPRG, POLR2M, BCAM, LGI2, TSC22D1, DPP6, GUCY1B1, GNG2, NPR1, CPXM1, SLC5A8, ARMH4,
MAGEL2, PRCP, TENM4, SPATA13, ATXN7L3B, TNC, PLAGL1, EFEMP2, C1QTNF3, PNMA3, GATA5, PCMTD2, POU3F4, ARMCX1, MAGEH1, ACP3, SEMA3D, PNMA8B, RASSF9, TRIM44, BMP7, FNDC5, KLHL14, KCNC3, HOXA10,
CTDSPL, FGFR2, ZBED3, BCL9, ARHGEF40, EDNRB, MXRA8, CNTN1, DCHS1, PCDHB15, ARMCX2, STON1, NAALAD2, SDC2, ZNF467, RFPL4AP6, EMILIN1, OLFML1, C1orf198, GFRA2, ZNF423, PIP4K2B, RECK, RARB, PTPRD,
SSBP3, UGT3A1, TYRO3, SMTNL2, TPT1, LDB2, NYNRIN, CACHD1, ZNF362, CFAP43, LBH, KIF26B, RTL5, EID1, ZNF300, ZNF354C, RASSF8, MEIS1, PEG3, UNC5D, PLVAP, CORO2B, TSPAN12, EFNB2, PCDHGA2,
ZNF704, EMCN, LAMB1, ADGRL2, RASSF10, USP51, SH3BGRL, SPIN1, MAGEE2, BTNL2, DDAH2, EPB41L5, PNMA8A, LMX1B, CTTNBP2, SORCS1, IRX1, MAP3K1, ARGLU1, COL26A1, CNTN5, HIPK2, DNER, SMAD9, IFT88,
PRSS35, CXXC5, CPED1, UBTD2, ZNF135, PCDHGC3, ING4, OR2C1, NOL4L, CNTN4, HOXD8, FBLN5, ZNF334, TEAD2, CYP1B1, C1QTNF7, EVA1B, HOXD4, SMARCE1, HNF1B, EPM2AIP1, ADD1, SRSF6, ITGA8, MST1L,
UBE2E3, DSEL, C14orf132, CMTM5, TSPYL5, CDKN1C, TNS2, IL11RA, LAMB2, FMNL2, C5orf24, HS6ST1, FSTL1, LHX1, PTPN21, FRMD4A, UNC5C, CTDSP1, RBFOX2, NDFIP1, TJP1, HS3ST3B1, CR392000.1, POU3F3, PALM

Transcription factor: TCF21 (transcription factor 21)
